# asparagine transmembrane import into vacuole

Organism: Candidozyma auris
Source: Gene Ontology annotations
Aspect: biological process
Evidence codes: IEA electronic annotation

The directed movement of asparagine into the vacuole across the vacuolar membrane.

Genes annotated directly (1):
- B9J08_002274: acts upstream of or within, IEA

Identifier: GO:1990591
Parent terms: is a amino acid transmembrane import into vacuole; is a asparagine transmembrane transport
